PNPLA2 (Homo sapiens): relations recorded in curated interaction databases

PNPLA2 interacts with ABHD5 (BioGRID) [PMID 17189257, 23297223]; ALDH1L1 (BioGRID) [PMID 33961781]; ALOX5 (IntAct/BioGRID) [PMID 28514442, 33961781]; ARFGEF2 (BioGRID) [PMID 21789191]; ASB14 (BioGRID) [PMID 33961781]; B4GALT2 (BioGRID) [PMID 33961781]; CD274 (BioGRID) [PMID 32941674]; CIAO2A (BioGRID) [PMID 33961781]; COP1 (BioGRID) [PMID 27658392]; CTAG1A (BioGRID) [PMID 33961781]; CTAG1B (BioGRID) [PMID 33961781]; CYTH2 (BioGRID) [PMID 21789191]; D2HGDH (BioGRID) [PMID 33961781]; DNAH12 (BioGRID) [PMID 33961781]; EGFR (IntAct) [PMID 20029029, 31980649]; F12 (BioGRID) [PMID 33961781]; FAF2 (BioGRID) [PMID 23297223]; FKBP5 (IntAct/BioGRID) [PMID 25036637]; G0S2 (BioGRID) [PMID 26318046, 33961781]; GBF1 (BioGRID) [PMID 21789191]; GIMAP2 (BioGRID) [PMID 33961781]; MARK3 (IntAct/BioGRID/HPRD) [PMID 16169070]; PEX14 (IntAct/BioGRID) [PMID 28514442, 33961781]; PHYHIP (IntAct/BioGRID/HPRD) [PMID 16169070]; PLEKHG7 (BioGRID) [PMID 33961781].
PNPLA2 interacts with PTGES3 (BioGRID) [PMID 33961781]; SCGB2A2 (BioGRID) [PMID 33961781]; SERPINF1 (BioGRID) [PMID 17032652, 18191271]; SF3B3 (BioGRID) [PMID 33961781]; SMAD9 (IntAct/BioGRID/HPRD) [PMID 15231748]; SULT1C4 (BioGRID) [PMID 33961781]; TIMM29 (IntAct/BioGRID) [PMID 28514442]; TOP3B (BioGRID) [PMID 35748872]; TRIM25 (BioGRID) [PMID 29117863]; TXNRD2 (IntAct/BioGRID) [PMID 28514442, 33961781]; UBE2R2 (IntAct/BioGRID) [PMID 21900206]; ZHX1-C8orf76 (BioGRID) [PMID 33961781].